# PD179909

Organism: Homo sapiens
Source: Probes & Drugs

Targets (16):
- GABRA1 (gamma-aminobutyric acid type A receptor subunit alpha1): biochemical pActivity 6.57
- GABRA2 (gamma-aminobutyric acid type A receptor subunit alpha2): biochemical pActivity 6.57
- GABRA3 (gamma-aminobutyric acid type A receptor subunit alpha3): biochemical pActivity 6.57
- GABRA4 (gamma-aminobutyric acid type A receptor subunit alpha4): biochemical pActivity 6.57
- GABRA5 (gamma-aminobutyric acid type A receptor subunit alpha5): biochemical pActivity 6.57
- GABRA6 (gamma-aminobutyric acid type A receptor subunit alpha6): biochemical pActivity 6.57
- GABRB1 (gamma-aminobutyric acid type A receptor subunit beta1): biochemical pActivity 6.57
- GABRB2 (gamma-aminobutyric acid type A receptor subunit beta2): biochemical pActivity 6.57
- GABRB3 (gamma-aminobutyric acid type A receptor subunit beta3): biochemical pActivity 6.57
- GABRD (gamma-aminobutyric acid type A receptor subunit delta): biochemical pActivity 6.57
- GABRE (gamma-aminobutyric acid type A receptor subunit epsilon): biochemical pActivity 6.57
- GABRG1 (gamma-aminobutyric acid type A receptor subunit gamma1): biochemical pActivity 6.57
- GABRG2 (gamma-aminobutyric acid type A receptor subunit gamma2): biochemical pActivity 6.57
- GABRG3 (gamma-aminobutyric acid type A receptor subunit gamma3): biochemical pActivity 6.57
- GABRP (gamma-aminobutyric acid type A receptor subunit pi): biochemical pActivity 6.57
- GABRQ (gamma-aminobutyric acid type A receptor subunit theta): biochemical pActivity 6.57
